# Primary somatosensory area, trunk, layer 4

Organism: Mus musculus
Source: Enrichr library Allen Brain Atlas
Set type: genes expressed above or below the brain average in a brain structure
Resource: http://www.brain-map.org/

Up-regulated or higher (301):
Smtnl1, Ccdc86, Fadd, Abhd14a, Gpa33, Sema3g, Ankrd22, Zpbp, R3hdm1, Acsm5, Rragd, Arhgef25, Yy1, Lingo2, Rnf214, Il17ra, Ppp1r37, Pla2g2e, Qtman, Zbed3, Rorb, Tnfrsf11a, Hoxc12, Kcnb1, Hecw2,
Cux2, Aurka, Spats2l, Ndufaf3, Spag5, ZNF471, C17ORF53, Hdac7, Chmp4c, Stard8, Oip5, ZNF180, Foxo3, KIAA1244, Ap4s1, Asf1a, Hsf2, Opcml, Afap1l1, Ncf2, Foxa3, Ccdc18, Slc46a1, Efna5, Slc50a1,
Lrrc26, Tsga10ip, Wnt10a, Pdss1, Mylk3, Lca5l, Nr4a1, Per1, Gucy1a1, Adrb1, Wnt9a, Gsg1l, Gins2, OR1S1, Lmtk2, Tmem132d, Krt35, Opn1sw, Slc9a5, Kcnq5, Zbtb45, Raph1, Cilk1, Lzic, Tdg,
Wdr83, Mtus2, Rpp25, Or13d1, Ptgfrn, Hpgds, Usp49, Vip, Fpgt, Diaph3, Hdhd5, Stx1a, Pdzrn3, Acap1, Pdp1, Ticam2, Ncapg, Gdf6, C17ORF59, Krt77, Rdm1, Zfand3, Plekha4, S1pr4, Apobec4,
Ank3, Susd4, Fbxo41, Fgf8, Klk5, Abcd2, Toe1, Midn, Cuedc1, Katnal1, Jsrp1, Cebpd, Tlnrd1, Or52h1, Rgr, Pld4, Thada, Or10s1, Hoxd13, Anxa10, Arnt, Hspb3, Cdh12, Mfap5, Slamf6,
Lrrc57, Septin1, Prickle1, Mphosph6, Rftn2, Ctu1, TAS2R16, Chrm3, Dynlt5, Fst, Cebpe, Rassf3, Pcdhb4, Hrh2, Cldn23, ACSM2A, Setd2, Gca, Bmf, Ccdc92, Zcwpw2, Mos, Pak5, Irx6, Abl1,
Gatad2b, MRGPRX4, Acsm3, Vps8, Flt3l, Snrpd3, Nectin2, Xab2, C2ORF80, Nlk, OR13C8, ZNF282, Scarf1, Dhrs7c, Insm2, Blvrb, Ccl20, Slc13a1, Hsd17b6, Tbc1d30, Dlg1, Myo1b, Ddx19a, CLEC18B, Ptn,
Asb1, Dcaf1, Gask1b, Dll4, Dhh, Ca5a, Rgmb, Dctn6, Kdm2a, Rpap3, Ulbp1, Hoxc9, Sytl2, Tapt1, Rnase13, Prag1, Unc45a, Pgk2, Jdp2, Cacng2, Mpz, Rapgef1, Tspan11, Or10j5, Golga7b,
Hpgd, Pitx3, Ucp1, Zfp451, Gipc1, Slc9a9, Lsm6, Mrps34, Ammecr1l, Pcdha6, Vps37d, Cbr3, Utp25, Ttll11, Camta2, Lin7a, Hhipl1, Prrg3, Tmem215, Dcx, B3gnt7, Ttc7, Ccin, Adam20, Tspan14,
Trim27, Brsk1, Mapk4, Hoxd12, Nol4, Nmd3, Mad2l2, Cdh19, Dpp8, Dnajb5, Gsc2, Rgl3, Kcnh3, Bmp1, Slc4a11, Rgs4, Anxa11, Gba2, Cd207, Tnrc18, Taf1a, Psmg3, C17ORF96, Dact2, Crybb1,
Klk9, Rfc5, Sirt6, Pir, Sinhcaf, Septin8, Mnx1, Dppa2, Art3, Safb, Enc1, Vps26c, Egln1, CXORF56, Enpp2, KIAA1715, C1ORF52, C14ORF79, Apbb1, Mmgt1, Tmem14a, Zdhhc8, Prex1, Rasgrf2, Col19a1,
Pde8b, Nectin3, Vmp1, Dhx8, Ntn4, Polr3h, Fuz, Pak6, Cdk19, Zfp281, Myom3, Atoh8, Fhit, Myl2, Dnase1l2, Acvr1c, Pomgnt1, Pcsk4, Pitpnm2, Nherf4, Mical2, Tmem167, KIAA1549L, Vps50, Ppm1l,
Tmem86a

Down-regulated or lower (300):
Aamp, Aarsd1, Abat, Abhd4, Ache, Adamts16, Adcy3, Adcy5, Ahcy, Akr1d1, Aldh1l1, Aldoc, Alkbh3, Amdhd2, Amy2b, Ankrd29, Apeh, Aqp4, Arhgap36, Arhgef10, Arl2, Arrdc3, Asb15, Aspa, Atf3,
Atp11a, Atp13a4, Atp13a5, Atp1a2, Atp6ap2, Aurkb, Bach1, Baiap3, Bcat1, Bcs1l, Bpifa1, Bzw1, C15ORF26, C16ORF62, C19ORF24, C19ORF81, C1ql2, Ca14, Ca2, Cachd1, Calb2, Carhsp1, Ccdc106, Ccdc6, Ccl19,
Cd81, Cd99l2, Cdh24, Cdk18, Cds2, Chchd10, Chst2, Cldn11, Cldnd2, Clhc1, Clic6, Cmtm5, Col16a1, Col24a1, Cryab, CTSV, Cyp27a1, Cyp2e1, CYP2J2, Daam2, Dbi, Dcaf10, Dcn, Ddx3y, Disp1,
Dlk1, Dll1, Dpysl3, Drd5, Edil3, Elmo1, Elmo3, Elof1, Eml6, Endod1, Enox2, Entpd2, Entpd6, Ephb1, Evi2a, Exosc3, Fa2h, Fads1, Fastkd2, Fbxl13, Fbxl21, Fbxl4, Fbxw10, Fcgrt, Ffar2,
Fgfr1, Frmd4b, Fstl1, Fzd8, Galk1, Galnt1, Galnt17, Gatm, Gch1, Gemin4, Gfap, Gfra1, Gjc3, Glb1l3, Glo1, Glra2, Gltp, Gmps, Gng11, Gpn3, Gpr108, Gpr137, Gpr37, Gpr62, Gprc5b,
Grb10, Gstp1, Gtf2ird1, Hmga1, Hopx, Hs6st2, Htr1b, Htr2c, Igdcc4, Igf2, Il17rb, Inpp4b, Insig1, Isoc1, Jkamp, Jup, Kcnh8, Kctd9, Kdelr2, Khk, KIAA0930, Klkb1, Ldlr, Lgals8, Limk2,
Lpar1, Lrig1, Lrsam1, Lypd3, Macrod1, Maged2, Map2k3, Marchf8, Mc4r, Mecp2, Meox2, Mep1b, Mettl21a, Mid1, Mid2, Mitf, Mobp, Mog, Msl1, Mag, Mtss1, Mvk, Mylk, Ncam1, Ndrg1,
Nfyc, Nit2, Myc, Npc1, Nrg4, Nrsn2, Nts, Or10a2, P2ry14, Pacs2, Pak2, Pcbp3, Pcdhb1, Pcsk6, Pdgfrb, Pex14, Pgm1, Pigp, Pik3r3, Pkia, Pla1a, Pla2g4c, Plac8, Pld2, Plekha3,
Plekhh1, Plk3, Plod1, Pofut2, Polr2m, Polr3e, Ppp2r2b, Pramel13, Mbp, Prkn, Prr18, Prr5l, Qdpr, Qki, Rab34, Radil, Raf1, Rasgrp3, Rbm4, Rcbtb2, Ret, Rfk, Rftn1, Rinl, Rnf13,
Ryr3, S100a16, S100pbp, Sc5d, Scand1, Scarb1, Sdc4, Selenop, Sema4d, Sema6a, Sema6d, SERPINB1, Sfn, Shisal1, Sigirr, Slamf7, Slc13a3, Slc17a6, Slc22a2, SLC22A24, Slc34a1, Slc36a4, Slc38a1, Slc5a3, Slc6a11,
Slc6a9, Slc8a3, Sms, Snx20, Snx22, Sorbs3, Sox11, Srpra, St8sia1, Suv39h2, Tacr3, Tanc1, TAS2R7, Tbkbp1, Tcea3, Me1, Thsd7b, Timcc, Tm7sf3, Tmem106c, Tmem14c, Tmem163, Tmem63a, Tppp3, Trpm2,
Tspan6, Ttc39a, Tulp4, Txnip, Ubd, Uckl1, Ufc1, Unc45b, Use1, Uso1, Vat1l, Vps4a, Vsx2, Wdr1, Wsb1, Wscd1, Ythdf2, Ywhaq, Zbtb20, Zcchc12, Zfp423, Zfp518a, Zfp618, Zmpste24, Zng1
